Set: DNA
Species: Homo sapiens
Database: Harmonizome dataset dbGAP Gene-Trait Associations
Set type: trait
Association: gene-trait associations curated from genetic association studies
Measurement: genetic association by data aggregation from genome-wide association and other genetic association studies

Genes (9):
UGT1A8, UGT1A9, UGT1A4, UGT1A5, UGT1A6, UGT1A7, UGT1A1, UGT1A3, UGT1A10
